Organism: Homo sapiens
Source: Human Phenotype Ontology gene annotations

Genes with this phenotype in their diseases (2):
- TRPS1 (transcriptional repressor GATA binding 1): trichorhinophalangeal syndrome type I (OMIM:190350)
- KRT14 (keratin 14): Naegeli-Franceschetti-Jadassohn syndrome (ORPHA:69087, occasional)

Phenotype: Swelling of proximal interphalangeal joints
Identifier: HP:0006253
Synonyms: Swelling of innermost hinge joints
Parent terms: is a Abnormal phalangeal joint morphology of the hand
